Organism: Mus musculus
Source: MSigDB 2026.2.Mm, GO biological process

Members (19):
- Acta2 (actin alpha 2, smooth muscle, aorta)
- Cygb (cytoglobin)
- Ddr2 (discoidin domain receptor family, member 2)
- Dgat1 (diacylglycerol O-acyltransferase 1)
- Fabp1 (fatty acid binding protein 1, liver)
- Fgfr1 (fibroblast growth factor receptor 1)
- Gclc (glutamate-cysteine ligase, catalytic subunit)
- Gclm (glutamate-cysteine ligase, modifier subunit)
- Gsk3b (glycogen synthase kinase 3 beta)
- Lep (leptin)
- Mrtfa (myocardin related transcription factor A)
- Myb (Myb proto-oncogene, transcription factor)
- Myocd (myocardin)
- Nr1d1 (nuclear receptor subfamily 1, group D, member 1)
- Pdgfb (platelet derived growth factor subunit B)
- Pdgfrb (platelet derived growth factor receptor, beta polypeptide)
- Rps6ka1 (ribosomal protein S6 kinase A1)
- Smo (smoothened, frizzled class receptor)
- Ugt1a1 (UDP glucuronosyltransferase 1 family, polypeptide A1)

Gene set: GOBP_HEPATIC_STELLATE_CELL_ACTIVATION
hepatic stellate cell activation
Exact source: GO:0035733
